Organism: Homo sapiens
Source: Enrichr library Tabula Sapiens
Set type: marker genes of a cell type
Resource: https://tabula-sapiens-portal.ds.czbiohub.org/

Genes (100):
ACTG1 B2M CALM1 EEF1A1 EIF1 FAU FTH1 FTL GAPDH GZMB H3-3B HLA-B HMGB1 HSP90AA1 HSP90AB1 HSPA1A HSPA8 IL32 MT-ATP6 MT-CO1 MT-CO2 MT-CO3 MT-CYB MT-ND3 MT-ND4
MYL6 NPM1 PFN1 PPIA PTMA RACK1 RPL10A RPL11 RPL12 RPL13A RPL14 RPL15 RPL18 RPL18A RPL19 RPL21 RPL23A RPL26 RPL27A RPL28 RPL29 RPL3 RPL30 RPL32 RPL34
RPL35 RPL35A RPL36 RPL37 RPL37A RPL39 RPL41 RPL5 RPL6 RPL7A RPL8 RPL9 RPLP0 RPLP1 RPLP2 RPS11 RPS13 RPS14 RPS15 RPS15A RPS16 RPS18 RPS19 RPS2 RPS20
RPS21 RPS23 RPS24 RPS26 RPS27 RPS27A RPS28 RPS29 RPS3 RPS3A RPS4X RPS5 RPS6 RPS7 RPS8 RPS9 RPSA S100A4 S100A6 SRGN TMSB10 TMSB4X TPT1 UBA52 VIM

Gene list: Bladder-nk Cell
